GO term: polyadenylation-dependent RNA catabolic process
Species: Candida dubliniensis CD36
Database: Gene Ontology annotations
Description: The chemical reactions and pathways resulting in the breakdown of an RNA molecule, initiated by the enzymatic addition of a sequence of adenylyl residues (polyadenylation) at the 3'-end of the target RNA.
Identifier: GO:0043633
Parent terms: is a RNA catabolic process; is a modification-dependent macromolecule catabolic process
Aspect: biological process
Evidence codes: IEA electronic annotation

Genes annotated directly (1):
- CD36_09220 (TRAMP complex RNA-binding subunit): acts upstream of or within, IEA
